anterior segment dysgenesis 5
Rattus norvegicus, Rat Genome Database disease ontology annotations

An anterior segment dysgenesis that has material basis in heterozygous mutation in the PAX6 gene on chromosome 11p13.

Identifier: DOID:0080610
Synonyms: anterior segment dysgenesis 5, multiple subtypes; anterior segment dysgenesis 5, multiple types; anterior segment dysgenesis 5, Peters anomaly subtype; ASGD5
Parent terms: is a anterior segment dysgenesis
Child terms with annotated genes: Peters anomaly (16)
Evidence codes: ISO sequence orthology

Genes annotated directly (3):
- Cyp1b1 (cytochrome P450, family 1, subfamily b, polypeptide 1): ISO from ClinVar PMID:10655546
- Pax6 (paired box 6): ISO from OMIM; ISO from ClinVar PMID:10234503
- Pitx2 (paired-like homeodomain 2): ISO from ClinVar PMID:15378534

Further genes annotated to more specific terms (13):
Caprin2, Bmp4, B3glct, Arhgap35, Rarg, Fat4, Ephb2, Bcor, Fat1, Pitrm1, Dab1, Prpf8, Col4a1
